Organism: Homo sapiens
Source: KEA3, Cheng.KSIN library
Content: kinase-substrate interactions compiled by Cheng and colleagues

Substrates (6):
- ABL1 (ABL proto-oncogene 1, non-receptor tyrosine kinase)
- CALD1 (caldesmon 1)
- EIF4G1 (eukaryotic translation initiation factor 4 gamma 1)
- JUN (Jun proto-oncogene, AP-1 transcription factor subunit)
- MAPK6 (mitogen-activated protein kinase 6)
- NF2 (NF2, moesin-ezrin-radixin like (MERLIN) tumor suppressor)

Kinase: PAK2 (p21 (RAC1) activated kinase 2)
